Pathway: P2Y receptors
Species: Rattus norvegicus
Database: Reactome, Enrichment Map gene sets
Identifier: R-RNO-417957.1
Note: members projected from human orthologs

Genes (11):
Gpr17, Lpar4, Lpar6, P2ry1, P2ry10, P2ry12, P2ry13, P2ry14, P2ry2, P2ry4, P2ry6
